RBSN (rabenosyn, RAB effector)
Homo sapiens, ChEA3 tissue library, lung

Content: genes co-expressed with the factor in samples of this tissue

Co-expressed genes (300):
BMPR1A ZNF844 ZNF431 LRRC57 NPHP3 ARPIN ZNF264 ZBTB8B PEAK1 AGO3 ZNF8 PDE12 EPB41L4A CNKSR3 ZBTB37 SLC35A3 REV3L CLASP2 KANSL1L ZNF562 ACACB ZIK1P1 ZNF445 HEMK1 CDKL5
TBC1D12 ZNF793 LRIG2 PEX26 ZNF506 SCAI ZNF37BP LIMD1 FBXL20 ASPA PKD1L2 TOR1AIP2 ZNF639 ZFP14 ARHGAP28 ZNF347 GRAMD4P3 GPALPP1 TTBK2 WTIP CEP112 TFDP2 GK5 MPV17L ZNF621
CLN5 CSPG4P12 PPIP5K2 LARGE1 RGS12 ZNF556 SLC25A16 TAF8 FER MINDY2 KCNH6 ABCA6 ULK2 SMAD4 ZNF665 SLC35E3 IRGQ RP11-307A17.2 ACBD7 DNAJC18 ANGEL2 TRIM73 ABRAXAS1 SCD5 SPATA6L
ZNF548 CYB5R5 CFLAR AAK1 SERPINA10 HERC2P9 SEC22C NR2C2 ZNF519 FTO ZNF585B FEM1A COX18 STARD9 ZNF383 ADAMTSL3 NOTO SPTLC3 ZNF549 ZNF493 ATP9B UNC13C IYD CCDC122 RGMA
ZNF788P MCF2L2 WDPCP ZNF766 SLC30A4 ZSCAN30 CCDC125 CA5A B4GALNT2 SZT2 CHST12 HOOK3 RPS6KA5 SNTB2 SLC13A5 MAB21L3 RAD51D KIR3DX1 ZBTB8A FRK PCDHA4 GYG2P1 ABCC9 ZNF471 INTU
NEGR1 UBAP1L SCN3B NFX1 CYP4V2 KIAA1328 C15orf40 MTRFR PCSK7 RILPL1 SULT1B1 ASB3 FAM241A ZFYVE16 MOSPD2 APOL4 GOLGA8N ATXN3 ZNF280D ZNF667 KCNB1 DBT SFT2D2 AL023806.1 KCTD18
MROH7 CCDC144BP DMD RASEF KPNA5 EYS ABCA9 STK33 NOS1 NOPCHAP1 KIAA1958 RASGRP3 SBF2 ABI2 ZKSCAN3 ACOT11 RFTN2 CACNB4 SLC27A1 MIPOL1 MYLK3 ZNF670-ZNF695 TMEM45A NEDD4 ODF2L
S100PBP ZNF224 MSS51 PDE4DIP USP33 FAM228B CCDC30 CTD-3006G17.2 GNRHR2 HELB USP8 IGHVII-30-43 BLOC1S6 DDHD1 TCAF2 C4orf36 PLEKHA1 CYSLTR1 CYP1A2 ERVW-1 ZNF154 FGF13 INPP5B HTN1 GABPB2
CEP104 TBC1D8B DACT3 GTF2IRD2B RP11-74M13.4 ALPK1 PRMT8 ZNF124 GFOD2 STARD8 FAM47E KCNC4 ARHGAP42P5 TMEM212 SPATA31A7 ACADSB TYRO3 C2orf81 TTL BBS5 CCDC144A ATP10B GTF2H2 RP11-10O17.1 TCTN1
UNC80 ZC3H11D CFAP69 SCART1 CECR7 KLF8 ART3 ZNF527 DPY19L3 SHPRH MGAT4C PLEKHM1P1 CFAP54 HERC2P5 TMEM220 CCDC62 MYORG GADL1 MORC4 ADAM32 ZCCHC8 LRRTM4 HERC2P8 FSIP2 NANOG
SFXN2 ZNF555 ZNF70 TMEM182 CYP3A5 MAPKAPK5 EVI5 ZNF587 ZNF611 NBPF9 ZNF850 RNF115 PKDREJ NIBAN3 LDHAL6CP EEF2K PGM5P2 APPBP2 CATSPERG RILPL2 ZNF713 ZFYVE26 L2HGDH DNM1P51 RDH16
TTC7B LRCH3 ATP6V0A2 CASP10 CAPS2 ZNF674 RP11-9J18.1 RPAP2 RP11-308D16.2 GRIN2B ST3GAL2 BCLAF3 RP11-153M7.3 GGT5 DPY19L2P2 RBMS3 CT476828.20 RP11-536C10.3 POTEC RP11-192H23.4 MYOM3 PACRGL OPRD1 REXO1L1P HLA-DQA1
